Organism: Homo sapiens
Source: Harmonizome dataset GeneSigDB Published Gene Signatures
Set type: PubMedID
Association: gene-PubMedID associations by PubMedID of publication reporting gene signature
Measurement: association by data aggregation

Genes (67):
MTSS1 ZNF165 ZYX ID1 CPE FADS1 HOMER3 ADGRE5 SERPINB1 HAUS7 CLMN NDRG1 IGFBP3 SHB NRG2 CAMK2G NRIP1 CD14 ID3 IRS1 IL12A GADD45A CYP4F2 BMP6 CAMP
TCEA2 COL16A1 PDCD4 PADI3 TIAM1 KLK6 KRT16 FOS CALB2 PLAT DUSP10 TREM1 BMP2 ACSL4 ATP8A1 SLC27A2 GABRP INHBA CYP24A1 MED24 SLCO4A1 S100A7 SLC4A7 PLLP GRK5
ADAM12 TPST1 ZFP36 TXNRD1 P2RY2 JUNB GEM NFKBIA CYP26B1 CA9 HBEGF LAMB3 KLF4 SMURF1 PTGES TNNI2 ITPR1

Gene list: 16737686-Table1
Study: PMID:16737686
Link: http://genesigdb.org/genesigdb/signaturedetail.jsp?signatureId=16737686-Table1
